perinuclear region of cytoplasm
Danio rerio, Gene Ontology annotations

Cytoplasm situated near, or occurring around, the nucleus.

Identifier: GO:0048471
Parent terms: is a cellular anatomical structure; part of cytoplasm
Child terms with annotated genes: perinuclear endoplasmic reticulum (8)
Aspect: cellular component
Evidence codes: IBA biological aspect of ancestor; IDA direct assay; IEA electronic annotation; IGI genetic interaction; ISS sequence or structural similarity

Genes annotated directly (17):
- akap12b (A-kinase anchoring protein 12b): located in, IDA PMID:17575056; IDA PMID:18725198
- cdh2 (cadherin 2, type 1, N-cadherin (neuronal)): located in, IDA PMID:20463035
- dlc (deltaC): located in, IGI with mib1 PMID:17196985; IGI with mib2 PMID:17196985
- dld (deltaD): located in, IGI with mib1 PMID:17196985
- epcam (epithelial cell adhesion molecule): located in, IDA PMID:16552761
- epoa (erythropoietin a): located in, IDA PMID:17706649
- gak (cyclin G associated kinase): located in, IDA PMID:20082716; IEA
- ghsra (growth hormone secretagogue receptor a): located in, IDA PMID:24928276
- ghsrb (growth hormone secretagogue receptor b): located in, IDA PMID:24928276
- mib1 (MIB E3 ubiquitin protein ligase 1): located in, IGI with dlc PMID:17196985; IGI with dld PMID:17196985
- mrap2b (melanocortin 2 receptor accessory protein 2b): located in, IDA PMID:20138960
- nanos1 (nanos homolog 1): is active in, IBA | located in, IDA PMID:11691838; IEA
- nanos3 (nanos homolog 3): is active in, IBA | located in, IEA
- panx1b (pannexin 1b): located in, IDA PMID:24194896
- pdlim7 (PDZ and LIM domain 7): located in, IDA PMID:19895804
- pikfyve (phosphoinositide kinase, FYVE finger containing): located in, IDA PMID:18558518
- tlk2 (tousled-like kinase 2): is active in, IBA | located in, IEA

Genes annotated directly: located in, IEA (91):
- aifm1 (apoptosis inducing factor mitochondria associated 1)
- ankrd13a (ankyrin repeat domain 13A)
- ankrd13b (ankyrin repeat domain 13B)
- ankrd13d (ankyrin repeat domain 13D)
- apba2a (amyloid beta precursor protein binding family A member 2a)
- apc2 (APC regulator of WNT signaling pathway 2)
- arfgef1 (ARF guanine nucleotide exchange factor 1)
- arfgef2 (ARF guanine nucleotide exchange factor 2)
- bri3 (brain protein I3)
- cabp7a (calcium binding protein 7a)
- cabp7b (calcium binding protein 7b)
- caln1 (calneuron 1)
- caln2 (calneuron 2)
- casc3 (casc3 exon junction complex subunit)
- ccar1 (cell division cycle and apoptosis regulator 1)
- ccnf (cyclin F)
- cdk5r1b (cyclin dependent kinase 5, regulatory subunit 1b (p35))
- cdkn3 (cyclin dependent kinase inhibitor 3)
- cisha (cytokine inducible SH2 containing protein a)
- cops5 (COP9 signalosome subunit 5)
- cpeb4a (cytoplasmic polyadenylation element binding protein 4a)
- ctif (cap binding complex dependent translation initiation factor)
- cyfip1 (cytoplasmic FMR1 interacting protein 1)
- cyld (CYLD lysine 63 deubiquitinase)
- cyld2 (cylindromatosis (turban tumor syndrome) 2)
- cyld3 (cylindromatosis (turban tumor syndrome) 3)
- cyldl (cylindromatosis (turban tumor syndrome), like)
- dcps (decapping enzyme, scavenger)
- dgat2 (diacylglycerol O-acyltransferase 2)
- eif4h (eukaryotic translation initiation factor 4h)
- emp2 (epithelial membrane protein 2)
- exoc1 (exocyst complex component 1)
- fam168b (family with sequence similarity 168 member B)
- gper1 (G protein-coupled estrogen receptor 1)
- hip1ra (huntingtin interacting protein 1 related a)
- hip1rb (huntingtin interacting protein 1 related b)
- igf2bp1 (insulin like growth factor 2 mRNA binding protein 1)
- map3k4 (mitogen-activated protein kinase kinase kinase 4)
- mapk8ip3 (mitogen-activated protein kinase 8 interacting protein 3)
- mapkap1 (MAPK associated protein 1)
- mgat1a (alpha-1,3-mannosyl-glycoprotein 2-beta-N-acetylglucosaminyltransferase a)
- mgat1b (alpha-1,3-mannosyl-glycoprotein 2-beta-N-acetylglucosaminyltransferase b)
- mtmr9 (myotubularin related protein 9)
- mtpn (myotrophin)
- myo6a (myosin VIa)
- myo6b (myosin VIb)
- myripa (myosin VIIA and Rab interacting protein a)
- myripb (myosin VIIA and Rab interacting protein b)
- ndor1 (NADPH dependent diflavin oxidoreductase 1)
- neurl1aa (neuralized E3 ubiquitin protein ligase 1Aa)
- nox4 (NADPH oxidase 4)
- obsl1b (obscurin like cytoskeletal adaptor 1b)
- optn (optineurin)
- pclaf (PCNA clamp associated factor)
- pdcl3 (phosducin-like 3)
- pld1a (phospholipase D1a)
- prkcdb (protein kinase C, delta b)
- prkra (protein kinase, interferon-inducible double stranded RNA dependent activator)
- pstpip1a (proline-serine-threonine phosphatase interacting protein 1a)
- ptges (prostaglandin E synthase)
- rangap1b (Ran GTPase activating protein 1b)
- rangrf (RAN guanine nucleotide release factor)
- rapgef2a (Rap guanine nucleotide exchange factor 2a)
- rapgef2b (Rap guanine nucleotide exchange factor 2b)
- rasef2 (RAS and EF-hand domain containing 2)
- sec16a (SEC16 homolog A, endoplasmic reticulum export factor)
- sh3rf1 (SH3 domain containing ring finger 1)
- si:ch73-40i7.5 (si:ch73-40i7.5)
- slc2a10 (solute carrier family 2 member 10)
- slc2a12 (solute carrier family 2 member 12)
- snapin (SNAP associated protein)
- spag9a (sperm associated antigen 9a)
- spag9b (sperm associated antigen 9b)
- spast (spastin)
- spire1a (spire-type actin nucleation factor 1a)
- sting1 (stimulator of interferon response cGAMP interactor 1)
- stk33 (serine/threonine kinase 33)
- synj1 (synaptojanin 1)
- th2 (tyrosine hydroxylase 2)
- trappc2 (trafficking protein particle complex subunit 2)
- trappc2l (trafficking protein particle complex subunit 2L)
- twf2b (twinfilin actin-binding protein 2b)
- unc45b (unc-45 myosin chaperone B)
- upf1 (UPF1 RNA helicase and ATPase)
- upf2 (UPF2 regulator of nonsense mediated mRNA decay)
- usp20 (ubiquitin specific peptidase 20)
- usp2a (ubiquitin specific peptidase 2a)
- usp2b (ubiquitin specific peptidase 2b)
- usp33 (ubiquitin specific peptidase 33)
- zdhhc20a (zDHHC palmitoyltransferase 20a)
- zftraf1 (zinc finger TRAF-type and ring finger containing 1)

Genes annotated directly: located in, ISS (5):
anp32a, atraid, hmgcll1, shtn1, sirt2

Genes annotated directly: is active in, IBA (17):
cav1, dazap1, ehd2a, ehd3, hsp90ab1, mtmr14, myo16, ndfip1l, plecb, ppp1r13ba, ppp1r13bb, rnf207b, s100a11, s100u, s100w, si:ch211-105c13.3, tp53bp2b

Genes annotated directly: located in, ISS; IEA (6):
fbxl5, fer1l6, hif1an, rtraf, slc39a9, src

Further genes annotated to more specific terms (7):
osbp2b, osbpl2a, osbpl2b, osbpl3b, osbpl1a, osbpl6, osbp2a
